Gliclazide Action Pathway
Homo sapiens, SMPDB, Enrichment Map gene sets

Identifier: SMP0000461

Genes (6):
ABCC8 CACNA1A CACNA2D2 CACNB1 INS SLC2A2
